# decreased somatotroph cell size

Organism: Mus musculus
Source: Mouse Genome Informatics, Mammalian Phenotype annotations of single-gene genotypes

reduced growth or small size of an acidophilic cell of the anterior pituitary that produces growth hormone, somatotropin

Genes whose perturbation gives this phenotype (3):
- dwt: dwt/dwt
- Ghrhr (growth hormone releasing hormone receptor): Ghrhr<lit>/Ghrhr<lit> PMID:6194978
- Kl (klotho): Kl<kl>/Kl<kl> PMID:9363890

Identifier: MP:0008417
Synonyms: reduced somatotroph cell size; somatotroph hypotrophy
Parent terms: is a abnormal somatotroph morphology
